PMC11801220-NIHMS2038999-supplement-16.xlsx-Inh-MEF2C-gene_MEF2C
Homo sapiens, Harmonizome dataset Rummagene Transcription Factor Associations 2026

Study: PMC11801220
Set type: transcription factor
Association: gene-transcription factor associations from automated text-mining of biomedical literature
Measurement: association by text-mining

Genes (247):
PGM2, SHISA9, PRR16, CPNE4, PRKD1, DMD, LIX1, SLC6A11, ALDH1L2, NTRK3, CAMKMT, EPHB1, UBXN7, SORBS2, AR, TSHZ3, APP, ANKFN1, MKNK1, VSTM2L, MAP4K3, ARHGAP6, CA10, STXBP5, SIPA1L2,
SMYD2, SRRM4, VWA5B2, UNC80, TMEM163, TRPM3, GNG4, PLXNA4, KCNK10, PLCXD2, GAB2, DAPK1, PARD3, TNKS, GALNT18, SST, NPY1R, SOX5, LDLR, PTPRF, CELF4, CALB1, SLC30A1, KHDRBS3, GRIN1,
ROBO2, SIMC1, SNTG1, PTCHD4, ITGA9, FBN1, GMDS, PLEKHA5, CBLN2, EFNA3, TRPS1, GRIK2, IGFBP2, MYO16, SORCS3, TSPAN5, ARID3B, SLC24A2, SYNDIG1, SRRM2, ADAMTS5, EYA2, TNFRSF19, EBF1, CHD5,
KCNIP4, SAMD3, SYN3, EBF2, TNR, TENM4, RCAN2, CACNA1E, CNR1, COL25A1, KCNJ6, APPL2, ASIC2, TMEM132C, CLSTN2, DOCK8, PSAP, CADPS2, SLC22A17, NTM, COL11A1, VPS50, SYNJ1, TXK, FRS2,
RFC3, COL14A1, BRINP1, MEF2C, TEC, MAPK4, RAPGEF2, CDH3, ARHGEF9, ATP8B4, CDH8, VWA3A, FHOD3, PDE10A, PCSK2, MAML3, CACNB2, CELF2, MTUS2, GRB14, KHDRBS2, ST8SIA1, MEIS1, TCF12, SERINC1,
ROBO1, SLC6A1, SYT10, CTNNA2, ZNF521, RNF144B, SERPINI1, NECAB1, ZNF536, PLD5, SORCS1, RBMS1, SLC24A4, CDH18, ITSN1, SLC17A6, GNAL, IFITM10, PCDH15, ZNF618, ROR2, NKAIN3, TSPAN15, TMEFF2, SH3GL2,
HELB, BAALC, NR3C1, NIN, OTOF, GRID1, RSRP1, ADARB2, TMEM59L, DPYD, VWC2, PDE11A, CDH13, RAVER2, CACNA2D1, TENM2, EBF3, PHACTR1, LMX1B, CNTN4, LUZP2, KCNMB4, AHI1, CALD1, HSPA13,
CSMD2, NXPH1, KIAA1958, SV2C, HMCN2, SGCD, SNX32, INPP4B, NRIP1, PDE9A, SEMA3C, CCDC149, NELL2, KCNH8, RALYL, MAML2, PENK, SEMA6A, KIRREL3, NIPAL2, GSTO2, ZBTB16, MALRD1, STAU2, TPD52,
CPPED1, SEMA3D, RABGAP1L, ITGA4, ZNF804B, SYNPR, PRICKLE2, FRZB, ACVR2A, B3GALT5, UBR3, RAB27B, PLXNC1, ATP6AP1, ADCYAP1, MPPED2, ARHGAP26, ESR1, NETO1, ANO3, ERBB4, PREX2, GRID2, DSCAM, NCKAP5,
SLC6A17, PTN, ADCY5, EXOC4, ANKFY1, KAZN, WDR49, PLD1, DENND2C, AFAP1, KLHL29, KCNAB1, NEDD4, KCNN3, HCN1, NBEAL1, CFAP54, SPOCK1, SCN11A, SNX9, TMCC3, LIMA1
